NFATC1 (nuclear factor of activated T cells 1) (part 3 of 5)
Homo sapiens, GTRD 20.06

Method: at least one ChIP-seq meta-cluster of the factor in the promoter, -1000 to +100 bp from the transcription start site

Bound genes, continued:
ENSG00000278969 ENSG00000278973 ENSG00000278982 ENSG00000279023 ENSG00000279024 ENSG00000279035 ENSG00000279044 ENSG00000279048 ENSG00000279063 ENSG00000279091 ENSG00000279093 ENSG00000279114 ENSG00000279123 ENSG00000279140 ENSG00000279164 ENSG00000279181 ENSG00000279198 ENSG00000279227 ENSG00000279257 ENSG00000279259 ENSG00000279283 ENSG00000279304 ENSG00000279329 ENSG00000279356 ENSG00000279357
ENSG00000279358 ENSG00000279368 ENSG00000279369 ENSG00000279393 ENSG00000279396 ENSG00000279397 ENSG00000279403 ENSG00000279407 ENSG00000279422 ENSG00000279423 ENSG00000279430 ENSG00000279447 ENSG00000279476 ENSG00000279480 ENSG00000279491 ENSG00000279539 ENSG00000279584 ENSG00000279587 ENSG00000279588 ENSG00000279601 ENSG00000279602 ENSG00000279613 ENSG00000279631 ENSG00000279641 ENSG00000279649
ENSG00000279660 ENSG00000279673 ENSG00000279679 ENSG00000279686 ENSG00000279691 ENSG00000279699 ENSG00000279711 ENSG00000279716 ENSG00000279742 ENSG00000279753 ENSG00000279775 ENSG00000279799 ENSG00000279809 ENSG00000279834 ENSG00000279840 ENSG00000279865 ENSG00000279879 ENSG00000279886 ENSG00000279901 ENSG00000279908 ENSG00000279957 ENSG00000279972 ENSG00000279988 ENSG00000280014 ENSG00000280016
ENSG00000280032 ENSG00000280040 ENSG00000280046 ENSG00000280097 ENSG00000280103 ENSG00000280129 ENSG00000280132 ENSG00000280137 ENSG00000280138 ENSG00000280153 ENSG00000280155 ENSG00000280161 ENSG00000280177 ENSG00000280186 ENSG00000280187 ENSG00000280194 ENSG00000280211 ENSG00000280231 ENSG00000280233 ENSG00000280255 ENSG00000280277 ENSG00000280302 ENSG00000280303 ENSG00000280312 ENSG00000280326
ENSG00000280331 ENSG00000280351 ENSG00000280363 ENSG00000280367 ENSG00000280426 ENSG00000280431 ENSG00000280440 ENSG00000280530 ENSG00000280571 ENSG00000280671 ENSG00000280734 ENSG00000280893 ENSG00000280987 ENSG00000281010 ENSG00000281039 ENSG00000281182 ENSG00000281311 ENSG00000281348 ENSG00000281620 ENSG00000281657 ENSG00000281781 ENSG00000281808 ENSG00000282206 ENSG00000282278 ENSG00000282527
ENSG00000282682 ENSG00000282827 ENSG00000282840 ENSG00000282907 ENSG00000282988 ENSG00000283138 ENSG00000283143 ENSG00000283151 ENSG00000283156 ENSG00000283189 ENSG00000283196 ENSG00000283201 ENSG00000283208 ENSG00000283224 ENSG00000283234 ENSG00000283263 ENSG00000283321 ENSG00000283332 ENSG00000283352 ENSG00000283411 ENSG00000283430 ENSG00000283515 ENSG00000283549 ENSG00000283563 ENSG00000283580
ENSG00000283590 ENSG00000283617 ENSG00000283618 ENSG00000283635 ENSG00000283679 ENTPD1-AS1 ENTPD3-AS1 ENTPD4 ENTPD5 ENTPD6 ENTPD7 ENTR1 ENTREP3 ENY2 EOGT EOLA1 EOLA1-DT EOLA2 EOLA2-DT EP300 EP300-AS1 EP400 EP400P1 EPAS1 EPB41
EPB41L2 EPB41L3 EPB41L4A EPB41L4A-DT EPB41L5 EPC1 EPC1-AS1 EPC2 EPCAM EPCIP-AS1 EPDR1 EPG5 EPHA2 EPHA4 EPHA7 EPHB1 EPHB2 EPHB4 EPHX1 EPHX2 EPM2A EPM2A-DT EPM2AIP1 EPN1 EPN2-AS1
EPOR EPRS1 EPS15 EPS15L1 EPS8 EPS8L1 EPS8L2 ERAL1 ERAP1 ERAP2 ERBB2 ERBB3 ERBIN ERC1 ERCC1 ERCC2 ERCC3 ERCC4 ERCC5 ERCC6 ERCC6L ERCC6L2 ERCC6L2-AS1 ERCC8 ERF
ERG ERG28 ERGIC1 ERGIC2 ERGIC3 ERH ERI1 ERI2 ERICH1 ERICH3 ERICH6 ERICH6-AS1 ERLEC1 ERLIN1 ERLIN2 ERMAP ERMARD ERMP1 ERN1 ERO1A ERO1B ERP29 ERP44 ERRFI1 ERV3-1
ERVK3-1 ESAM ESAM-AS1 ESCO1 ESCO2 ESD ESF1 ESM1 ESPL1 ESPN ESR2 ESRRA ESS2 ESYT1 ESYT2 ESYT3 ETAA1 ETF1 ETFA ETFB ETFBKMT ETFDH ETFRF1 ETHE1 ETNK1
ETNK1-DT ETNK2 ETNPPL ETS1 ETS2 ETV1 ETV2 ETV3 ETV4 ETV5 ETV6 EVA1A EVA1B EVA1C EVC EVC2 EVI2A EVI2B EVI5 EVL EWSAT1 EWSR1 EXD1 EXD2 EXD3
EXO1 EXO5 EXOC1 EXOC2 EXOC3 EXOC4 EXOC5 EXOC6 EXOC6B EXOC7 EXOC8 EXOG EXOSC1 EXOSC2 EXOSC3 EXOSC4 EXOSC5 EXOSC6 EXOSC7 EXOSC8 EXOSC8P1 EXOSC9 EXT1 EXT2 EXTL2
EXTL3 EXTL3-AS1 EYA3 EZH2 EZR EZR-AS1 F10 F11 F11R F12 F2R F2RL1 F2RL3 F3 F8 FAABTP FAAP100 FAAP20 FAAP24 FABP5 FABP5P3 FABP5P5 FADD FADS1 FADS2
FADS3 FAF1 FAF2 FAHD1 FAHD2A FAIM FALEC FAM107A FAM107B FAM110D FAM111A FAM111A-DT FAM114A1 FAM114A2 FAM117A FAM117B FAM120A FAM120AOS FAM120B FAM120C FAM124A FAM124B FAM131A FAM131B-AS2 FAM133B
FAM135A FAM13A FAM13B FAM149B1 FAM149DP FAM151B FAM151B-DT FAM156A FAM161A FAM161B FAM162A FAM168A FAM168B FAM169BP FAM171B FAM174A FAM174A-DT FAM174B FAM174C FAM185A FAM186B FAM187A FAM187B2P FAM193A FAM193B
FAM199X FAM204A FAM20C FAM216A FAM218A FAM219A FAM219B FAM21EP FAM220A FAM221B FAM222A FAM222B FAM227A FAM227B FAM228B FAM229B FAM234A FAM234B FAM241A FAM24B FAM32A FAM3A FAM3C FAM3D FAM43A
FAM47E FAM50A FAM53A FAM53B FAM53B-AS1 FAM66B FAM66C FAM76A FAM76B FAM78A FAM81A FAM86C1P FAM86DP FAM86GP FAM86HP FAM86JP FAM86KP FAM88B FAM89A FAM89B FAM8A1 FAM91A1 FAN1 FANCA FANCB
FANCD2 FANCE FANCG FANCL FANCM FANK1 FAP FAR1 FAR2 FARP2 FARS2 FARSA FAS FASLG FASN FASTK FASTKD1 FASTKD2 FASTKD3 FASTKD4 FASTKD5 FAT1 FAU FAUP4 FAXDC2
FBF1 FBH1 FBL FBLN2 FBN1 FBN1-DT FBN2 FBRS FBXL12 FBXL13 FBXL14 FBXL15 FBXL16 FBXL17 FBXL18 FBXL19 FBXL19-AS1 FBXL2 FBXL20 FBXL22 FBXL3 FBXL4 FBXL5 FBXL6 FBXL7
FBXL8 FBXL9P FBXO10 FBXO11 FBXO15 FBXO17 FBXO21 FBXO22 FBXO24 FBXO25 FBXO27 FBXO28 FBXO3 FBXO30 FBXO31 FBXO32 FBXO33 FBXO34 FBXO34-AS1 FBXO36 FBXO38 FBXO4 FBXO41 FBXO42 FBXO43
FBXO45 FBXO46 FBXO47 FBXO48 FBXO5 FBXO7 FBXO8 FBXO9 FBXW11 FBXW2 FBXW5 FBXW7 FBXW8 FBXW9 FCER2 FCF1 FCGRT FCHO1 FCHO2 FCHSD1 FCHSD2 FCRL5 FCSK FDFT1 FDX1
FDX2 FDXACB1 FDXR FECH FEM1A FEM1B FEN1 FENDRR FER FERMT2 FERMT3 FERRY3 FES FETUB FEV FEZ2 FGD3 FGD4 FGD5-AS1 FGD6 FGF1 FGF11 FGF12 FGF14-AS2 FGF14-IT1
FGF16 FGFR1 FGFR1OP2 FGFR4 FGFRL1 FGGY FH FHAD1 FHIP1B FHIP2A FHIP2B FHIT FHL1 FHL1P1 FHL2 FHL3 FHOD1 FIBP FICD FIG4 FIGN FIGNL1 FIGNL2-DT FILIP1L FIP1L1
FIRRM FIS1 FITM2 FIZ1 FJX1 FKBP10 FKBP11 FKBP14 FKBP15 FKBP1A FKBP2 FKBP3 FKBP4 FKBP5 FKBP7 FKBP8 FKBP9 FKBP9P1 FKRP FKTN FKTN-AS1 FLAD1 FLCN FLI1 FLII
FLJ30679 FLJ33534 FLJ38576 FLJ40288 FLNA FLNC-AS1 FLOT1 FLOT2 FLRT2 FLRT2-AS1 FLRT3 FLT1 FLT3LG FLVCR1 FLVCR1-DT FLVCR2 FLYWCH1 FLYWCH2 FMC1 FMC1-LUC7L2 FMN2 FMNL2 FMNL3 FMO4 FMO5
FMR1 FMR1-AS1 FN1 FN3K FNBP1 FNBP1L FNBP4 FNDC11 FNDC3A FNDC3B FNDC4 FNIP1 FNIP2 FNTA FNTB FO704657.1 FOCAD FOCAD-AS1 FOS FOSB FOSL2 FOXA3 FOXC1 FOXC2 FOXF1
FOXI1 FOXJ2 FOXJ3 FOXK1 FOXK2 FOXL1 FOXM1 FOXN2 FOXN3 FOXN3-AS1 FOXO3 FOXO4 FOXP1 FOXP2 FOXP4 FOXP4-AS1 FOXRED1 FOXRED2 FPGS FPGT FPGT-TNNI3K FRA10AC1 FRAT1 FRAT2 FREM1
FREY1 FRG1 FRG1-DT FRG1BP FRG1CP FRG1HP FRMD4A FRMD4B FRMD5 FRMD6 FRMD6-AS1 FRMD8 FRS2 FRS3 FRY FRYL FSAF1 FSBP FSCN1 FSCN2 FSD1L FSD2 FSIP1 FSTL1 FSTL3
FSTL5-AS1 FTCD FTH1 FTL FTO FTSJ1 FTSJ3 FTX FUBP1 FUBP3 FUCA1 FUCA2 FUNDC1 FUNDC2 FUOM FURIN FUS FUT8 FUZ FXN FXR2 FXYD2 FXYD5 FYB2 FYCO1
FYN FYRD1 FYTTD1 FZD1 FZD2 FZD4 FZD4-DT FZD5 FZD6 FZD8 FZD9 FZR1 G0S2 G2E3 G3BP1 G3BP2 G6PC3 G6PD GAA GAB1 GAB2 GABARAP GABARAPL1 GABARAPL2 GABBR1
GABBR2 GABPA GABPB1 GABPB2 GABRA3 GABRB3 GABRE GABRP GADD45A GADD45B GADD45G GADD45GIP1 GAK GALC GALE GALK1 GALK2 GALM GALNS GALNT1 GALNT10 GALNT11 GALNT4 GALNT5 GALNT6
GALNT7 GALNT7-DT GALNTL6 GALT GAN GANAB GANC GAPDH GAPDHS GAPVD1 GAR1 GAR1-DT GAREM1 GARIN2 GARIN5A GARNL3 GARRE1 GARS1 GART GAS1RR GAS2 GAS2L1 GAS2L3 GAS5 GASK1B
GASK1B-AS1 GATA2 GATA3 GATA6-AS1 GATAD1 GATAD2A GATAD2B GATB GATC GATD1 GATD1-DT GATM GBA1 GBA1LP GBA2 GBF1 GBGT1 GBP2 GBP4 GBX2 GCA GCAT GCC1 GCC2 GCC2-AS1
GCDH GCFC2 GCH1 GCHFR GCK GCLC GCLM GCN1 GCNT1 GCNT2 GCOM1 GDAP2 GDE1 GDF11 GDF15 GDF5 GDF6 GDF7 GDF9 GDI1 GDI2 GDPD1 GDPD5 GDPGP1 GEM
GEMIN2 GEMIN4 GEMIN5 GEMIN6 GEMIN7 GEMIN8 GEN1 GET1 GET3 GET4 GFER GFI1 GFI1B GFM1 GFM2 GFOD1 GFOD2 GFOD3P GFPT1 GFPT2 GFUS GGA1 GGA2 GGA3 GGCT
GGCTP1 GGCX GGH GGN GGNBP2 GGPS1 GGT1 GH1 GHDC GHET1 GHITM GHR GID4 GID8 GIGYF2 GIHCG GIMAP1 GIMAP1-GIMAP5 GIMAP4 GIMAP5 GIMAP7 GIMAP8 GIN1 GINS1 GINS2
GINS3 GINS4 GIPC1 GIPC2 GIPR GIT1 GIT2 GJA1 GJC1 GJC3 GK5 GLA GLB1 GLB1L GLB1L3 GLCCI1 GLCE GLDC GLE1 GLG1 GLI1 GLI3 GLIDR GLIPR1 GLIPR1L2
GLIPR2 GLIS3 GLMN GLMP GLO1 GLOD4 GLRB GLRX GLRX2 GLRX3 GLRX5 GLS GLT8D1 GLT8D2 GLTC1 GLTP GLUD1 GLUD1P2 GLUD1P3 GLUL GLYCTK GLYR1 GM2A GMCL1 GMDS
GMDS-DT GMEB1 GMEB2 GMFG GMIP GMNN GMPPA GMPPB GMPR GMPR2 GMPS GNA11 GNA12 GNA13 GNA15-DT GNAI1 GNAI2 GNAI3 GNAL GNAQ GNAS GNAT2 GNB1 GNB1L GNB2
GNB4 GNB5 GNE GNG10 GNG12 GNG13 GNG2 GNG3 GNG5 GNGT2 GNL1 GNL2 GNL3 GNL3L GNMT GNPAT GNPDA1 GNPDA2 GNPNAT1 GNPTAB GNPTG GNRHR2 GNS GOLGA1 GOLGA2
GOLGA3 GOLGA4 GOLGA4-AS1 GOLGA5 GOLGA7 GOLGA8A GOLGA8B GOLGB1 GOLIM4 GOLM1 GOLM2 GOLPH3 GOLPH3L GOLT1B GON4L GON7 GOPC GORAB GORAB-AS1 GORASP1 GORASP2 GOSR1 GOSR2 GOT1 GOT1-DT
GOT2 GPAA1 GPALPP1 GPAM GPANK1 GPAT3 GPAT4 GPATCH11 GPATCH2 GPATCH2L GPATCH3 GPATCH4 GPATCH8 GPBP1 GPBP1L1 GPC2 GPCPD1 GPD1 GPD1L GPD2 GPER1 GPHN GPHRA GPHRB GPI
GPKOW GPM6B GPN1 GPN2 GPN3 GPR107 GPR108 GPR137 GPR137C GPR141 GPR146 GPR155 GPR157 GPR160 GPR161 GPR162 GPR171 GPR173 GPR176 GPR176-DT GPR18 GPR180 GPR19 GPR199P GPR35
GPR37 GPR78 GPR85 GPR89P GPRASP2 GPRASP3 GPRC5A GPRC5B GPRC5D-AS1 GPS2 GPSM1 GPSM2 GPSM3 GPT GPT2 GPX1 GPX4 GPX7 GPX8 GRAMD1A GRAMD1B GRAMD2A GRAMD2B GRAMD4 GRB10
GRB2 GREB1 GRHPR GRINA GRIPAP1 GRK2 GRK4 GRK5 GRK6 GRM2 GRM4 GRM7-AS3 GRN GRPEL1 GRPEL2 GRSF1 GRWD1 GSDMD GSDME GSEC GSK3A GSK3B GSK3B-DT GSKIP GSN
GSN-AS1 GSPT1 GSPT2 GSR GSS GSTA4 GSTCD GSTK1 GSTM1 GSTM3 GSTM4 GSTO1 GSTO2 GSTP1 GSTZ1 GTF2A1 GTF2A1-AS1 GTF2A2 GTF2B GTF2E1 GTF2E2 GTF2F1 GTF2F2 GTF2H1 GTF2H2C
GTF2H3 GTF2H4 GTF2H5 GTF2I GTF2IP12 GTF2IRD1 GTF2IRD1P1 GTF2IRD2B GTF3A GTF3C1 GTF3C2 GTF3C2-AS2 GTF3C3 GTF3C4 GTF3C5 GTF3C6 GTPBP1 GTPBP2 GTPBP3 GTPBP4 GTPBP6 GTPBP8 GTSE1 GTSE1-DT GUCD1
GUCY1B1 GUCY2GP GUF1 GUK1 GULP1 GUSB GUSBP1 GUSBP11 GUSBP2 GVINP1 GVQW3 GXYLT1 GYG1 GYPC GYS1 GZF1 GZMOP H1-1 H1-10 H1-2 H1-3 H1-4 H1-9P H2AC10P H2AC11
H2AC12 H2AC13 H2AC14 H2AC15 H2AC16 H2AC17 H2AC20 H2AC21 H2AC25 H2AC4 H2AC6 H2AC7 H2AC8 H2AJ H2AX H2AZ1 H2AZ2 H2AZ2-DT H2BC10 H2BC11 H2BC12 H2BC13 H2BC15 H2BC16P H2BC17
H2BC18 H2BC20P H2BC21 H2BC26 H2BC3 H2BC4 H2BC5 H2BC6 H2BC7 H2BC8 H2BC9 H2BP1 H3-3A H3-3B H3C1 H3C10 H3C11 H3C12 H3C13 H3C4 H3C6 H3C7 H3P13 H4C1 H4C11
H4C12 H4C13 H4C16 H4C2 H4C3 H4C4 H4C5 H4C6 H4C8 H6PD HABP4 HACD1 HACD2 HACD3 HACE1 HACL1 HACL2 HADH HADHA HADHB HAGH HAGHL HAGLR HAMP HAP1
HAPLN1 HAPLN3 HAPSTR1 HARBI1 HARS1 HARS2 HASPIN HAT1 HAUS2 HAUS3 HAUS4 HAUS5 HAUS5-DT HAUS6 HAUS8 HAVCR2 HAX1 HBEGF HBP1 HBS1L HCCS HCCS-DT HCFC1 HCFC1R1 HCFC2
HCG15 HCG18 HCG20 HCG25 HCG27 HCG9 HCLS1 HCN3 HCP5 HDAC1 HDAC10 HDAC11 HDAC11-AS1 HDAC2 HDAC3 HDAC4 HDAC4-AS1 HDAC5 HDAC6 HDAC7 HDAC8 HDAC9 HDDC3 HDGF HDGFL2
HDGFL3 HDHD2 HDHD3 HDHD5 HDHD5-AS1 HDIP1 HDLBP HEATR1 HEATR4 HEATR5A HEATR5A-DT HEATR5B HEATR6 HEBP1 HEBP2 HECA HECTD1 HECTD2 HECTD3 HECTD4 HECW2 HEIH HELB HELLS HELQ
HELZ HELZ2 HEMK1 HENMT1 HERC1 HERC2P2 HERC3 HERC4 HERC5 HERC6 HERPUD1 HERPUD2 HERPUD2-AS1 HES1 HES2 HES4 HES6 HESX1 HEXA HEXA-AS1 HEXB HEXD HEXIM1 HEXIM2 HEY1
HGD HGH1 HGS HGSNAT HHAT HHATL HHEX HHIP HHIP-AS1 HIBCH HIC1 HIF1A HIF1A-AS3 HIF1AN HIGD1A HIGD2A HIGD2B HIKESHI HILPDA HILPDA-AS1 HINFP HINT1 HINT2 HINT3 HIP1
HIP1R HIPK1 HIPK1-AS1 HIPK3 HIRA HIRIP3 HIST1H3B HIST1H3C HIST2H2AA3 HIST2H2AA4 HIST2H2BB HIVEP1 HIVEP2 HIVEP3 HJURP HJV HK1 HK2 HLA-A HLA-B HLA-C HLA-DMA HLA-DMB HLA-DPB1 HLA-DRA
HLA-E HLA-F HLA-F-AS1 HLA-H HLCS HLCS-AS1 HLTF HLTF-AS1 HLX HM13 HM13-AS1 HMBOX1 HMBS HMCES HMCN1 HMG20A HMG20B HMGA1 HMGA2-AS1 HMGB1 HMGB2 HMGB3 HMGB3P22 HMGCL HMGCR
HMGCS1 HMGN1 HMGN2 HMGN4 HMGN5 HMGXB3 HMGXB4 HMMR HMOX1 HMOX2 HMSD HNF4A HNMT HNRNPA0 HNRNPA1 HNRNPA1P19 HNRNPA2B1 HNRNPA3 HNRNPAB HNRNPC HNRNPD HNRNPDL HNRNPF HNRNPH1 HNRNPH2
HNRNPH3 HNRNPK HNRNPL HNRNPLL HNRNPM HNRNPR HNRNPU HNRNPUL1 HNRNPUL2 HNRNPUL2-BSCL2 HOMER1 HOMER2 HOMER3 HOMEZ HOOK2 HOOK3 HOPX HOTAIRM1 HOXA-AS3 HOXA1 HOXA10-AS HOXA11 HOXA11-AS HOXA4 HOXA5
HOXA6 HOXA7 HOXA9 HOXB-AS1 HOXB2 HOXB3 HOXB4 HOXB6 HOXB7 HOXB8 HOXB9 HOXC-AS1 HOXC4 HOXC9 HOXD1 HOXD3 HOXD8 HOXD9 HP1BP3 HPCAL4 HPDL HPF1 HPS1 HPS3 HPS4
HPS5 HPS6 HPSE HPX HRAS HRCT1 HRH1 HS1BP3 HS2ST1 HS3ST1 HS6ST1 HSBP1 HSCB HSD11B1-AS1 HSD11B1L HSD17B1 HSD17B1-AS1 HSD17B10 HSD17B11 HSD17B12 HSD17B14 HSD17B4 HSD17B7 HSD17B7P2 HSD52
HSDL1 HSDL2 HSF1 HSF2 HSF2BP HSP90AA1 HSP90AB1 HSP90B1 HSPA12A HSPA12B HSPA13 HSPA14 HSPA1A HSPA1B HSPA1L HSPA2 HSPA2-AS1 HSPA4 HSPA4L HSPA5 HSPA5-DT HSPA8 HSPA8P3 HSPA8P4 HSPA9
HSPB1 HSPB6 HSPB8 HSPB9 HSPBAP1 HSPBAP1P1 HSPBP1 HSPD1 HSPE1 HSPE1-MOB4 HSPG2 HSPH1 HTATIP2 HTATSF1 HTD2 HTR1B HTR1E HTR5A HTR7P1 HTRA1 HTRA2 HTRA3 HTT HTT-AS HUS1
HUWE1 HVCN1 HYAL2 HYAL3 HYCC1 HYCC2 HYI HYI-AS1 HYKK HYLS1 HYMAI HYOU1 HYOU1-AS1 HYPK IAH1 IARS1 IBA57 IBA57-DT IBTK ICA1 ICA1L ICAM1 ICAM2 ICAM3 ICAM4
ICE1 ICE2 ICMT ICMT-DT ID1 ID2 ID2-AS1 ID3 IDE IDH1 IDH1-AS1 IDH2 IDH3A IDH3B IDH3G IDI1 IDNK IDS IDUA IER2 IER3 IER3IP1 IER5 IER5L IFFO1
IFFO2 IFI16 IFI27 IFI27L1 IFI27L2 IFI30 IFI35 IFI6 IFIH1 IFIT1B IFIT3 IFITM2 IFITM3 IFNAR1 IFNAR2 IFNAR2-IL10RB IFNGR1 IFNGR2 IFRD1 IFRD2 IFT122 IFT140 IFT172 IFT20 IFT22
IFT25 IFT27 IFT38 IFT43 IFT46 IFT52 IFT54 IFT56 IFT57 IFT70A IFT70B IFT74 IFT80 IFT81 IFT88 IFTAP IGF2 IGF2BP1 IGF2BP2 IGF2BP3 IGF2R IGFBP2 IGFBP3 IGFBP4 IGFBP6
IGFBP7 IGFBP7-AS1 IGFLR1 IGHMBP2 IGHV3-21 IGHVIII-13-1 IGSF11 IGSF22 IGSF9B IHO1 IK IKBIP IKBKB IKBKE IKBKG IKZF2 IKZF3 IKZF5 IL10RA IL10RB IL11RA IL13RA1 IL15 IL15RA IL16
IL17D IL17RA IL17RC IL17RD IL18R1 IL1R1 IL1R2 IL1RAP IL23R IL2RB IL2RG IL32 IL3RA IL40 IL4I1 IL4R IL5 IL5RA IL6 IL6R IL6R-AS1 IL6ST IL6ST-DT ILF2 ILF3
ILF3-DT ILK ILKAP ILRUN ILRUN-AS1 IMMP1L IMMP2L IMMT IMP3 IMP4 IMPA1 IMPA2 IMPACT IMPDH1 IMPDH2 INAFM1 INCA1 INCENP ING1 ING2 ING2-DT ING3 ING4 ING5 INGX
INHBA INIP INKA1 INKA2 INKA2-AS1 INO80 INO80B INO80B-WBP1 INO80C INO80D INO80E INPP1 INPP4A INPP4B INPP5A INPP5B INPP5D INPP5E INPP5F INPP5K INPPL1 INSIG1 INSIG1-DT INSM2 INSR
INTS1 INTS10 INTS11 INTS12 INTS13 INTS14 INTS2 INTS3 INTS4 INTS5 INTS6 INTS6-AS1 INTS6L INTS6L-AS1 INTS7 INTS8 INTS9 INTU INVS IP6K2 IPMK IPO11 IPO13 IPO4 IPO5
IPO7 IPO8 IPO8P1 IPO9-AS1 IPPK IQCA1-AS1 IQCB1 IQCC IQCH IQCH-AS1 IQCK IQCK-AS1 IQGAP1 IQSEC1 IQSEC2 IRAG1-AS1 IRAG2 IRAK1BP1 IRAK3 IRAK4 IREB2 IRF1 IRF2 IRF2-DT IRF2BP1
IRF2BPL IRF3 IRF6 IRF7 IRF8 IRF9 IRGQ IRS2 IRX5 ISCA1 ISCA2 ISCU ISG15 ISG20 ISG20L2 ISL1 ISL1-DT ISL2 ISLR2 ISOC1 ISOC2 IST1 ISY1 ISY1-RAB43 ISYNA1
ITCH ITFG1 ITFG2 ITFG2-AS1 ITGA10 ITGA2 ITGA3 ITGA4 ITGA5 ITGA6 ITGA7 ITGA9-AS1 ITGAE ITGAL ITGAM ITGAV ITGB1 ITGB1-DT ITGB1BP1 ITGB2-AS1 ITGB3 ITGB3BP ITGB5 ITGB6 ITGB7
ITGB8 ITK ITM2B ITPK1 ITPKB ITPKB-IT1 ITPKC ITPR1 ITPR1-DT ITPR2 ITPRID2 ITPRIP ITPRIPL2 ITSN1 ITSN2 IVD IVL IVNS1ABP IWS1 IZUMO1 IZUMO4 JADE1 JADE2 JADE3 JAG2
JAGN1 JAK1 JAK2 JAK3 JAM3 JARID2 JARID2-AS1 JCAD JCHAIN JKAMP JMJD1C JMJD4 JMJD6 JMJD8 JMY JOSD1 JPT1 JPT2 JPX JRK JSRP1 JTB JTB-DT JUN JUNB
JUND JUP KALRN KANK1 KANK2 KANK3 KANSL1 KANSL1-AS1 KANSL1L KANSL2 KANSL3 KANTR KARS1 KASH5 KAT14 KAT2A KAT2B KAT5 KAT6A KAT6B KAT7 KAT8 KATNA1 KATNAL1 KATNAL2
KATNB1 KATNBL1 KATNIP KAZALD1 KAZALD1-DT KAZN KBTBD11-OT1 KBTBD2 KBTBD3 KBTBD4 KBTBD6 KBTBD6-DT KBTBD7 KBTBD8 KCMF1 KCNAB2 KCNC1 KCNC3 KCND1 KCNG1 KCNH1 KCNIP2 KCNIP2-AS1 KCNJ15 KCNJ2-AS1
KCNK1 KCNK6 KCNK7 KCNMB4 KCNN3 KCNQ1OT1 KCNQ2 KCNT2 KCTD1 KCTD10 KCTD11 KCTD12 KCTD13 KCTD15 KCTD16 KCTD17 KCTD18 KCTD2 KCTD20 KCTD21 KCTD21-AS1 KCTD3 KCTD5 KCTD6 KCTD7
KCTD8 KCTD9 KDELR1 KDELR2 KDELR3 KDF1 KDM1A KDM1B KDM2A KDM2B KDM3A KDM4A KDM4B KDM4C KDM4D KDM5A KDM5B KDM5C KDM6A KDM6B KDM7A KDM8 KDR KDSR KDSR-DT
KEAP1 KHDC1 KHDC1-AS1 KHDC4 KHDRBS1 KHDRBS3 KHK KHNYN KHSRP KIAA0040 KIAA0232 KIAA0319L KIAA0513 KIAA0586 KIAA0753 KIAA0825 KIAA0930 KIAA1143 KIAA1191 KIAA1217 KIAA1328 KIAA1549 KIAA1586 KIAA1614 KIAA1671-AS1
KIAA1958 KIAA2013 KICS2 KIDINS220 KIF11 KIF13A KIF13B KIF15 KIF16B KIF18A KIF18B KIF1B KIF1C KIF20A KIF20B KIF21A KIF21B KIF22 KIF23 KIF23-AS1 KIF25 KIF26B KIF27 KIF2A KIF2C
KIF3A KIF3B KIF3C KIF4A KIF5B KIF7 KIF9 KIFAP3 KIFBP KIFC1 KIFC2 KIFC3 KIN KIRREL1 KITLG KIZ KLC1 KLC2 KLC4 KLF10 KLF11 KLF13 KLF16 KLF2 KLF2-DT
KLF3 KLF4 KLF5 KLF6 KLF7 KLHDC1 KLHDC10 KLHDC2 KLHDC3 KLHDC4 KLHDC8B KLHL10 KLHL12 KLHL13 KLHL18 KLHL2 KLHL20 KLHL21 KLHL22 KLHL24 KLHL25 KLHL26 KLHL27 KLHL28 KLHL29
KLHL3 KLHL36 KLHL4 KLHL42 KLHL5 KLHL6 KLHL6-AS1 KLHL7 KLHL8 KLKP1 KLLN KLRD1 KLRG1 KMO KMT2A KMT2B KMT2C KMT2E KMT5A KMT5B KMT5C KNDC1 KNL1 KNOP1 KNSTRN
KNTC1 KPNA1 KPNA2 KPNA3 KPNA4 KPNA5 KPNA6 KPNB1 KPNB1-DT KPTN KRABD2 KRABD4 KRABD5 KRCC1 KRI1 KRIT1 KRR1 KRT15 KRT18 KRT41P KRT8 KRT80 KRT8P46 KRTAP10-1 KRTAP10-11
KRTAP13-3 KRTAP19-5 KRTAP4-5 KRTCAP2 KSR1 KTI12 KTN1 KTN1-AS1 KXD1 KYAT1 KYAT3 L2HGDH L34079.3 L3HYPDH L3MBTL1 L3MBTL2 L3MBTL3 LACC1 LACTB LACTB2 LACTB2-AS1 LAG3 LAMA4 LAMA5 LAMB1
LAMB2 LAMC1 LAMP1 LAMP2 LAMP3 LAMTOR1 LAMTOR2 LAMTOR3 LAMTOR4 LAMTOR5 LAMTOR5-AS1 LANCL1 LAP3 LAPTM4A LAPTM4B LAPTM5 LARP1 LARP1B LARP4 LARP4B LARP6 LARP7 LARS1 LARS2 LAS1L
LASP1 LATS1 LATS2 LAX1 LBH LBHD1 LBR LBX2 LCA5 LCA5L LCAT LCDR LCK LCLAT1 LCMT1 LCMT1-AS1 LCMT2 LCOR LCORL LCP1 LDAF1 LDAH LDB1 LDB2 LDHA
LDHB LDLR LDLRAD3 LDLRAD4 LDLRAD4-AS1 LDOC1 LEF1-AS1 LEKR1 LEMD2 LEMD3 LENEP LENG8 LENG8-AS1 LENG9 LEO1 LEPR LEPROT LEPROTL1 LERFS LETM1 LETM2 LETMD1 LETR1 LFNG LGALS1
LGALS16 LGALS3 LGALSL LGMN LGR4 LGR4-AS1 LHFPL2 LHFPL3-AS1 LHPP LHX4 LIAS LIAT1 LIF LIFR LIFR-AS1 LIG1 LIG3 LIG4 LILRB1 LIM2 LIMA1 LIMD1 LIMD2 LIMK1 LIMK2
LIMS1 LIMS2 LIN37 LIN52 LIN54 LIN7A LIN7B LIN7C LIN9 LINC-PINT LINC-ROR LINC00200 LINC00240 LINC00304 LINC00323 LINC00339 LINC00379 LINC00424 LINC00467 LINC00471 LINC00472 LINC00552 LINC00612 LINC00618 LINC00629
LINC00635 LINC00652 LINC00662 LINC00665 LINC00667 LINC00680 LINC00685 LINC00703 LINC00847 LINC00853 LINC00863 LINC00869 LINC00877 LINC00881 LINC00886 LINC00896 LINC00910 LINC00921 LINC00933 LINC00941 LINC00973 LINC01003 LINC01011 LINC01013 LINC01068
LINC01089 LINC01101 LINC01116 LINC01117 LINC01126 LINC01128 LINC01134 LINC01144 LINC01152 LINC01168 LINC01215 LINC01258 LINC01273 LINC01275 LINC01278 LINC01347 LINC01348 LINC01353 LINC01356 LINC01359 LINC01366 LINC01376 LINC01409 LINC01431 LINC01451
LINC01460 LINC01465 LINC01470 LINC01480 LINC01504 LINC01506 LINC01531 LINC01535 LINC01547 LINC01558 LINC01562 LINC01565 LINC01569 LINC01572 LINC01585 LINC01587 LINC01592 LINC01605 LINC01607 LINC01629 LINC01635 LINC01686 LINC01703 LINC01730 LINC01732
LINC01748 LINC01776 LINC01778 LINC01779 LINC01797 LINC01806 LINC01816 LINC01833 LINC01844 LINC01852 LINC01902 LINC01962 LINC01968 LINC01970 LINC01972 LINC02011 LINC02018 LINC02026 LINC02090 LINC02102 LINC02166 LINC02174 LINC02175 LINC02202 LINC02226
LINC02262 LINC02273 LINC02291 LINC02321 LINC02356 LINC02361 LINC02391 LINC02392 LINC02453 LINC02470 LINC02482 LINC02524 LINC02530 LINC02545 LINC02569 LINC02577 LINC02613 LINC02614 LINC02615 LINC02642 LINC02643 LINC02693 LINC02709 LINC02722 LINC02737
LINC02739 LINC02755 LINC02757 LINC02777 LINC02817 LINC02851 LINC02880 LINC02889 LINC02898 LINC02901 LINC02903 LINC02909 LINC02915 LINC02951 LINC02980 LINC02981 LINC02983 LINC02985 LINC02987 LINC03009 LINC03011 LINC03014 LINC03015 LINC03034 LINC03048
LINC03052 LINC03065 LINC03100 LINC03143 LINC03146 LIPA LIPC LIPE LIPG LIPH LIPT1 LIPT2 LIPT2-AS1 LITATS1 LIX1L LIX1L-AS1 LL0XNC01-250H12.3 LLGL1 LLPH LLPH-DT LMAN2 LMBR1 LMBR1L LMBRD1 LMBRD2
LMCD1 LMF1 LMF2 LMLN LMNA LMNB1 LMNB1-DT LMNB2 LMNTD2 LMO2 LMO4 LMO7 LMO7-AS1 LMTK2 LMTK3 LNC-LBCS LNCOC1 LNCOG LNCTAM34A LNP1 LNPEP LNPK LNX1-AS1 LNX2 LOC100128079
LOC100129434 LOC100130357 LOC100132524 LOC100271832 LOC100287808 LOC100288637 LOC100289230 LOC100419318 LOC100419741 LOC100419755 LOC100419928 LOC100420569 LOC100421868 LOC100422399 LOC100422497 LOC100505942 LOC100506235 LOC100506274 LOC100507053 LOC100507250 LOC100533628 LOC100652758 LOC100996437 LOC100996660 LOC101926907
LOC101926956 LOC101927020 LOC101927344 LOC101927377 LOC101927572 LOC101927609 LOC101927687 LOC101927702 LOC101927847 LOC101927993 LOC101928053 LOC101928188 LOC101928295 LOC101928450 LOC101928796 LOC101928893 LOC101929270 LOC101929494 LOC101929566 LOC101929609 LOC101930041 LOC102723324 LOC102723413 LOC102723701 LOC102724023
LOC105274304 LOC105369147 LOC105369728 LOC105369885 LOC105370103 LOC105370532 LOC105370670 LOC105370777 LOC105370921 LOC105370947 LOC105370969 LOC105371062 LOC105371240 LOC105371279 LOC105371430 LOC105371712 LOC105371734 LOC105371773 LOC105372165 LOC105372295 LOC105372430 LOC105372480 LOC105372705 LOC105372738 LOC105373496
LOC105373888 LOC105374796 LOC105374971 LOC105376060 LOC105376805 LOC105377134 LOC105378482 LOC105379178 LOC107984643 LOC107984948 LOC107985020 LOC107986277 LOC107986337 LOC112268431 LOC115308161 LOC122526780 LOC124900193 LOC124900200 LOC124900217 LOC124900240 LOC124900246 LOC124900256 LOC124900270 LOC124900275 LOC124900291
LOC124900306 LOC124900314 LOC124900339 LOC124900372 LOC124900414 LOC124900430 LOC124900470 LOC124901048 LOC124901355 LOC124901405 LOC124901861 LOC124902013 LOC124902105 LOC124902108 LOC124902280 LOC124902453 LOC124902629 LOC124902769 LOC124902815 LOC124903398 LOC124903629 LOC124903667 LOC124903852 LOC124903931 LOC124904039
LOC124904048 LOC124904154 LOC124904613 LOC124904631 LOC124904642 LOC124904686 LOC124904695 LOC124904890 LOC124904917 LOC124904983 LOC124905119 LOC124905171 LOC124905176 LOC124905267 LOC124905268 LOC124906209 LOC124906712 LOC124907725 LOC124909376 LOC127814295 LOC347097 LOC388282 LOC389199 LOC613206 LOC729732
LOC730098 LOH12CR2 LONP1 LONP2 LONRF1 LONRF3 LOX LOXHD1 LOXL1 LOXL1-AS1 LOXL2 LOXL2-AS1 LOXL3 LPAR2 LPAR6 LPCAT1 LPCAT2 LPCAT4 LPGAT1 LPGAT1-AS1 LPIN2 LPP LPP-AS2 LPXN LRATD2
LRBA LRCH1 LRCH3 LRCH4 LRFN3 LRFN4 LRIF1 LRIG1 LRIG2 LRIG2-DT LRIG3 LRIG3-DT LRMDA LRP1 LRP10 LRP11-AS1 LRP12 LRP2BP LRP3 LRP4 LRP4-AS1 LRP5 LRP5L LRP6 LRPAP1
LRPPRC LRR1 LRRC1 LRRC14 LRRC17 LRRC20 LRRC23 LRRC24 LRRC27 LRRC28 LRRC37A15P LRRC37A3 LRRC37A5P LRRC37A6P LRRC37B LRRC4 LRRC40 LRRC41 LRRC42 LRRC45 LRRC46 LRRC47 LRRC49 LRRC4C LRRC51
LRRC57 LRRC58 LRRC59 LRRC63 LRRC70 LRRC75B LRRC8A LRRC8B LRRC8C LRRC8C-DT LRRC8D LRRCC1 LRRD1 LRRFIP1 LRRFIP2 LRRIQ3 LRRK1 LRRK2 LRRN2 LRRTM3 LRSAM1 LRTM2 LRWD1 LSG1 LSM1
LSM10 LSM12 LSM14A LSM14B LSM2 LSM4 LSM5 LSM6 LSM7 LSM8 LSMEM2 LSP1P4 LSR LSS LTA4H LTAP1 LTB LTB4R2 LTBP1 LTBP2 LTBP3 LTBP4 LTBR LTN1 LTO1
LTV1 LUC7L LUC7L2 LUC7L3 LUCAT1 LURAP1 LURAP1L LUZP1 LY6G5C LY6K LY96 LYAR LYL1 LYN LYNX1 LYPD1 LYPD5 LYPD6 LYPLA1 LYPLA2 LYPLAL1 LYPLAL1-DT LYRM1 LYRM2 LYRM4
LYRM7 LYRM9 LYSET LYSMD1 LYSMD2 LYSMD3 LYSMD4 LYST LYVE1 LZIC LZTFL1 LZTR1 LZTS1 LZTS1-AS1 LZTS2 LZTS3 M6PR MAB21L3 MACF1 MACIR MACO1 MACROD1 MACROH2A1 MAD1L1 MAD2L1
MAD2L1BP MADCAM1 MADD MAEA MAF1 MAFA MAFB MAFF MAFG MAFK MAGED1 MAGED2 MAGEH1 MAGI1 MAGI2 MAGI2-AS3 MAGI3 MAGOH MAGOH-DT MAGOHB MAGT1 MAHAC MAIP1 MAJIN MAK16
MALAT1 MALSU1 MALT1 MAMDC4 MAML1 MAML2 MAML3 MAMLD1 MAN1A1 MAN1A2 MAN1B1 MAN1B1-DT MAN2A1 MAN2A2 MAN2B1 MAN2B2 MAN2C1 MANBA MANBAL MANEA MANEA-DT MANF MANSC1 MAOA MAP1A
MAP1B MAP1LC3A MAP1LC3B MAP1S MAP2 MAP2K1 MAP2K2 MAP2K3 MAP2K4 MAP2K4P1 MAP2K5 MAP2K5-DT MAP2K6 MAP2K7 MAP3K10 MAP3K11 MAP3K12 MAP3K13 MAP3K14 MAP3K2 MAP3K2-DT MAP3K21 MAP3K3 MAP3K4 MAP3K4-AS1
MAP3K5 MAP3K7 MAP3K7CL MAP3K8 MAP4 MAP4K1 MAP4K2 MAP4K3 MAP4K3-DT MAP4K4 MAP4K5 MAP7D1 MAP7D3 MAPDA MAPK1 MAPK10 MAPK11 MAPK12 MAPK14 MAPK1IP1L MAPK3 MAPK6 MAPK6-DT MAPK7 MAPK8
MAPK8IP3 MAPK9 MAPK9-DT MAPKAP1 MAPKAPK2 MAPKAPK3 MAPKAPK5 MAPKAPK5-AS1 MAPKBP1 MAPRE2 MAPT MARCHF2 MARCHF3 MARCHF4 MARCHF5 MARCHF6 MARCHF6-DT MARCHF7 MARCHF8 MARCKS MARCKSL1 MARCOL MARF1 MARK1 MARK2
MARK3 MARK4 MARS1 MARS2 MARVELD1 MAST2 MAST4 MASTL MAT2A MAT2B MATCAP1 MATCAP2 MATN1-AS1 MATR3 MAU2 MAVS MAX MAZ MB21D2 MBD1 MBD2 MBD3 MBD4 MBD5 MBD6
MBIP MBL1P MBLAC2 MBNL1 MBNL1-AS1 MBNL2 MBNL3 MBOAT1 MBOAT2 MBOAT7 MBTD1 MBTPS1 MBTPS2 MC1R MCAM MCAT MCC MCCC1 MCCC2 MCEE MCFD2 MCL1 MCM10 MCM2 MCM3
MCM3AP MCM3AP-AS1 MCM4 MCM5 MCM6 MCM7 MCM8 MCM8-AS1 MCM9 MCMBP MCMDC2 MCOLN1 MCPH1 MCPH1-DT MCRIP1 MCRIP2 MCRS1 MCTP1 MCTS1 MCTS2 MCU MCUB MCUR1 MDC1 MDFI
MDFIC MDH1 MDH1B MDH2 MDM2 MDM4 MDN1 MDP1 ME1 ME2 ME3 MEA1 MEAF6 MECOM MECP2 MECR MED1 MED11 MED12 MED13 MED13L MED14 MED15 MED16 MED17
MED18 MED19 MED20 MED21 MED22 MED23 MED24 MED25 MED26 MED27 MED28 MED28-DT MED29 MED30 MED31 MED4 MED6 MED7 MED8 MED9 MEF2A MEF2C MEF2C-AS1 MEF2D MEG3
MEGF6 MEGF8 MEGF9 MEI1 MEIG1 MEIS1 MEIS2 MELK MELTF MEMO1 MEN1 MEOX2 MEPCE MERTK MESD MEST METAP1 METAP1D METAP2 Metazoa_SRP METTL1 METTL13 METTL14 METTL14-DT METTL15
METTL16 METTL17 METTL18 METTL21A METTL22 METTL23 METTL25 METTL25B METTL26 METTL27 METTL2A METTL2B METTL3 METTL4 METTL5 METTL6 METTL8 METTL9 MEX3A MEX3B MEX3C MEX3D MFAP2 MFAP3 MFAP4
